Intraepithelial Neoplasia
Homo sapiens, Harmonizome dataset DisGeNET Gene-Disease Associations

Link: https://www.disgenet.org/browser/0/1/0/C0878500
Set type: disease
Association: gene-disease associations curated from genetic association studies
Measurement: genetic association by data aggregation from genome-wide association and other genetic association studies

Genes (176):
ABCG2, AGTR1, AKT1, ALDH1A1, AMER1, APC, AQP1, AQP3, AREG, ARHGAP24, ARHGEF28, BCL2, BDNF, BHLHA15, BHLHE40, BMI1, BRAF, BRCA1, BRCA2, CCND1, CCND2, CD163, CD274, CD33, CD34,
CD44, CD68, CDKN1A, CDKN2A, CDKN2B, CENPH, CFL1, CLDN1, CLDN18, CLDN7, COMMD3-BMI1, CTNNB1, CTSB, DCTN6, DPH1, DUOX1, DUSP4, EGFR, ELF3, EPCAM, EPHA1, ERBB2, EREG, ESR1, EZH2,
F11R, FAM3C, FGF8, FN1, FOXO3, FOXP1, FRAT1, GATA3, GLS, GORASP1, GSTP1, H2AX, HES1, HLA-G, HMGB1, HPSE, HRAS, HSPB1, HSPB2, HSPB3, HSPG2, IFI27, IGF1, IGFBP3, IGFBP5,
IP6K1, ITGAM, KDM6B, KRAS, KRT13, KRT16, KRT19, KRT20, KRT4, LAMC2, LATS1, LDHB, LGALS7, LGALS7B, LIAT1, LMO4, LPAR2, MAPK8, MCM2, MCM7, MDM2, MEN1, MLH1, MMP1, MMP20,
MMP25, MMP7, MRPL28, MT-CO2, MUC5AC, MUC6, NFE2L2, NGFR, NOTCH1, NXT1, PDCD1, PDCD4, PDHX, PDLIM7, PDPN, PDX1, PDXP, PECAM1, PIK3CA, PKHD1, PKM, PLAU, PLG, PMEL, POU5F1,
PRL, PSMD9, PTGS2, PYCARD, RACK1, RASSF1, RELA, RET, RIPK2, RRM2B, RUNX3, S100A1, S100A9, S100B, SDHB, SKP2, SLC1A5, SLC2A1, SLC39A6, SLC7A5, SMAD4, SOCS1, SOX2, SOX9, SPINK1,
SPP1, STAT5A, STAT5B, STIL, STS, SUB1, SUMO1, SYT1, TFF1, TGFB1, TGM3, TICAM2, TLR4, TLR9, TMED7, TMED7-TICAM2, TNC, TP53, TP73, VEGFA, VHL, VSIR, VTN, WNK1, ZIC1,
ZNRD2
